# Shared 11 Lavin Et Al. 2014

Organism: Homo sapiens
Source: Enrichr library MAGNET 2023
Set type: genes differentially expressed in disease samples or models against controls
Resource: https://magnet-winterlab.herokuapp.com/

Genes (110):
- PSMG4 (proteasome assembly chaperone 4)
- ATP1A1 (ATPase Na+/K+ transporting subunit alpha 1)
- ST3GAL1 (ST3 beta-galactoside alpha-2,3-sialyltransferase 1)
- PRDX6 (peroxiredoxin 6)
- GPR65 (G protein-coupled receptor 65)
- CD300LB (CD300 molecule like family member b)
- TAOK3 (TAO kinase 3)
- CLEC12A (C-type lectin domain family 12 member A)
- GPX1 (glutathione peroxidase 1)
- SCAND1 (SCAN domain containing 1)
- TREX1 (three prime repair exonuclease 1)
- ZBP1 (Z-DNA binding protein 1)
- RAC2 (Rac family small GTPase 2)
- SAMHD1 (SAM and HD domain containing deoxynucleoside triphosphate triphosphohydrolase 1)
- VPS16 (VPS16 core subunit of CORVET and HOPS complexes)
- PILRA (paired immunoglobin like type 2 receptor alpha)
- MAPKAPK2 (MAPK activated protein kinase 2)
- FERMT3 (FERM domain containing kindlin 3)
- OAS2 (2'-5'-oligoadenylate synthetase 2)
- MTA1 (metastasis associated 1)
- IRAK4 (interleukin 1 receptor associated kinase 4)
- GBP2 (guanylate binding protein 2)
- RNPEP (arginyl aminopeptidase)
- AGTRAP (angiotensin II receptor associated protein)
- CCDC12 (coiled-coil domain containing 12)
- DNAJC15 (DnaJ heat shock protein family (Hsp40) member C15)
- IRAK3 (interleukin 1 receptor associated kinase 3)
- EXOC3 (exocyst complex component 3)
- IKBKE (inhibitor of nuclear factor kappa B kinase subunit epsilon)
- VILL (villin like)
- RRAS (RAS related)
- NADK (NAD kinase)
- ACTR3 (actin related protein 3)
- PRAM1 (PML-RARA regulated adaptor molecule 1)
- GRK6 (G protein-coupled receptor kinase 6)
- ISG20 (interferon stimulated exonuclease gene 20)
- ZCCHC24 (zinc finger CCHC-type containing 24)
- HDAC7 (histone deacetylase 7)
- EIF4E2 (eukaryotic translation initiation factor 4E family member 2)
- CMPK2 (cytidine/uridine monophosphate kinase 2)
- CAMK1D (calcium/calmodulin dependent protein kinase ID)
- ARHGAP23 (Rho GTPase activating protein 23)
- TK1 (thymidine kinase 1)
- PTPN18 (protein tyrosine phosphatase non-receptor type 18)
- DPH3 (diphthamide biosynthesis 3)
- SYNJ1 (synaptojanin 1)
- ANP32B (acidic nuclear phosphoprotein 32 family member B)
- NINJ1 (ninjurin 1)
- ATP2B1 (ATPase plasma membrane Ca2+ transporting 1)
- CORO7 (coronin 7)
- EHD1 (EH domain containing 1)
- IFITM3 (interferon induced transmembrane protein 3)
- BAK1 (BCL2 antagonist/killer 1)
- SNX21 (sorting nexin family member 21)
- EEF1G (eukaryotic translation elongation factor 1 gamma)
- CTDSP1 (CTD small phosphatase 1)
- SLC2A6 (solute carrier family 2 member 6)
- CASP3 (caspase 3)
- MED25 (mediator complex subunit 25)
- ARHGAP4 (Rho GTPase activating protein 4)
- UBR2 (ubiquitin protein ligase E3 component n-recognin 2)
- EPSTI1 (epithelial stromal interaction 1)
- SOD1 (superoxide dismutase 1)
- DCAF15 (DDB1 and CUL4 associated factor 15)
- PTPN22 (protein tyrosine phosphatase non-receptor type 22)
- BCL3 (BCL3 transcription coactivator)
- SNRNP200 (small nuclear ribonucleoprotein U5 subunit 200)
- EHBP1L1 (EH domain binding protein 1 like 1)
- GGA1 (golgi associated, gamma adaptin ear containing, ARF binding protein 1)
- ALDH2 (aldehyde dehydrogenase 2 family member)
- PFN1 (profilin 1)
- SLC25A10 (solute carrier family 25 member 10)
- TMEM205 (transmembrane protein 205)
- NEK9 (NIMA related kinase 9)
- RIPK3 (receptor interacting serine/threonine kinase 3)
- CTDSP2 (CTD small phosphatase 2)
- ITGA4 (integrin subunit alpha 4)
- LBH (LBH regulator of Wnt signaling pathway)
- IFITM2 (interferon induced transmembrane protein 2)
- IRF7 (interferon regulatory factor 7)
- PRKCB (protein kinase C beta)
- CD38 (CD38 molecule)
- DDX49 (DEAD-box helicase 49)
- EIF4EBP2 (eukaryotic translation initiation factor 4E binding protein 2)
- CFP (complement factor properdin)
- ADSS1 (adenylosuccinate synthase 1)
- FGR (FGR proto-oncogene, Src family tyrosine kinase)
- TEP1 (telomerase associated protein 1)
- AP1G2 (adaptor related protein complex 1 subunit gamma 2)
- BAZ1B (bromodomain adjacent to zinc finger domain 1B)
- RNF10 (ring finger protein 10)
- SNF8 (SNF8 subunit of ESCRT-II)
- SP100 (SP100 nuclear body protein)
- OGFR (opioid growth factor receptor)
- MLKL (mixed lineage kinase domain like pseudokinase)
- EIF4E3 (eukaryotic translation initiation factor 4E family member 3)
- XDH (xanthine dehydrogenase)
- WHAMM (WASP homolog associated with actin, golgi membranes and microtubules)
- ARF5 (ARF GTPase 5)
- IGSF6 (immunoglobulin superfamily member 6)
- ATP6V1A (ATPase H+ transporting V1 subunit A)
- MAPK14 (mitogen-activated protein kinase 14)
- PABPC1 (poly(A) binding protein cytoplasmic 1)
- APOC2 (apolipoprotein C2)
- CHD3 (chromodomain helicase DNA binding protein 3)
- DOK2 (docking protein 2)
- PML (PML nuclear body scaffold)
- DAXX (death domain associated protein)
- TLN1 (talin 1)
- PLEKHO2 (pleckstrin homology domain containing O2)
